Organism: Homo sapiens
Source: KEA3, ARCHS4.coexp library
Content: genes co-expressed with the kinase across public RNA-seq samples

Co-expressed genes (300):
OR7D2, RNF157, SUZ12P1, ABCB9, RSPH10B2, CCNB3P1, CYP46A1, CACNA1A, CNKSR3, PPP5D1P, RUNDC3A, FUT2, CCL28, MYO15A, CFAP92, FAAP24, OPA3, CATSPER2, SMPD3, SLC9A4, LRRC74B, ZNF713, FN3K, HNRNPA1P54, ACOT11,
FADS6, PCDHA4, CEACAM22P, ATP1A4, EFCAB12, NICN1, PLA2G4C, EXD1, FER1L5, SRCIN1, SLC26A8, SMIM31, MTFMT, TMEM192, FAM131A, HERC2P5, CACNB4, COX18, SPATA31A7, GCNT3, IQANK1, FOXL2NB, PEX26, TTC7B, ZNF716,
STAP2, SLC1A6, LGALS4, GATD1, BNIP3P37, POLN, PSPN, LYPD5, AP4S1, SPINK9, ZNF829, TMPRSS11BNL, IZUMO1, TMEM78, BNIP3P28, PCDHGA6, CABP4, GFOD2, GEMIN6, IZUMO2, GPR137C, UBXN2A, TMEM236, MAPT, MARVELD3,
PTGES3L, CYP27C1, RNFT2, FAM153CP, ZNF320, IDO2, CYB5R5, XKR4, ZNF674, NEK5, GALR1, RPS6KL1, ZNF774, BCL2L15, CARD14, ACBD7, FBXO48, MOGAT3, SYT5, CCDC158, RP1L1, ZNF283, ZDHHC24, SLC35A3, ZNF383,
PCDHB1, RBFOX3, P2RX5-TAX1BP3, MAGI2, SFXN2, TCEANC2, ZNF554, ZNF382, ZKSCAN3, FAM221A, RPS18P1, LINC02210, TSLIG3C, DISP2, ZBTB8B, KLHL33, NOS2P3, ADAMTSL3, GK5, INGX, HAP1, KCNV1, ZNF793, NXPE4, PDZD7,
PGBD5, TMEM266, DMC1, ZNF445, ZBTB25, PGBD4, HINFP, CCDC62, CCDC150, RPS6P20, TOGARAM2, WTIP, MTCO1P25, CLCN2, FAM228B, CRPPA, ATCAY, RGPD5, SCLY, TRIM41, TRIM73, ERN2, ZNF506, STPG1, DDX50P1,
RAD51D, ZNF527, PTK6, MCF2L2, MGAT4C, ZNF70, LRRC57, WFDC1, FRRS1L, KCNB1, ACKR2, GSTO2, NUGGC, SLC30A3, ZNF385C, ZNF726, MPV17L, ZNF843, MYT1L, CDKL5, CCDC30, TFAP4, CATIP, IHO1, TMEM212,
DAPK2, SPIRE2, HERC2P8, STOML1, SH2D3A, TCF23, ATP10B, MORN3, SLC52A1, GSTT4, ZNF556, MANSC1, ZNF969P, ABHD1, ETFBKMT, RHBG, LRRC19, GRK4, FAM227A, PRSS27, AMD1P4, KIF6, CCDC27, TRPM4, ZNF891,
NOS1, TMEM116, RPS6KA5, NMNAT1, SPATA6L, ELOCP33, SACK1F, RILPL1, CHST12, DOC2A, RDH13, PKD1L2, FAM186A, CATSPERG, C5AR2, ANKS4B, CELF5, KCNG4, RIMS2, PDCD6IPP2, NPFFR1, TRIM72, MRPS17P1, HECW1, RBM22P2,
CCDC122, ZBTB8A, TMEM213, MTND4P30, TSPAN10, PDE4C, BDH1, XPNPEP3, XKR9, LRRC36, SVOP, OLA1P3, ZNF835, HEMK1, ZBTB3, USHBP1, AP1M1, OPHN1, PROSER3, OPRD1, PCDHGA8, OLA1P2, ANKS1B, STMND1, FBXO24,
ZNF665, CNR2, ASPA, CASP16P, LHFPL5, METTL21A, CFAP74, PKD2L2, TLCD2, PRSS40A, GGT6, HSD11B1L, FAXC, MDS2, GYG2P1, TYRO3, SLC7A14, SLC35E3, ZNF8, TMC7, MS4A10, CA5A, BCL2L14, KIR3DX1, LRRD1,
AGO3, MYCBPAP, KIRREL3, DRAXIN, SCN3B, NCMAP, KCNJ14, IRGQ, PRR19, GLB1L3, CHST6, TRMT9B, BCAS4, TLCD3B, CFAP221, CCDC24, GTF2IP7, GTF2IRD2, SGSM1, HCAR1, GABPB2, ADGRD2, KCTD19, SLC14A2, ZNF785

Kinase: EPHA10 (EPH receptor A10)
